# PMC8639101-pone.0260089.s001.xlsx-ST12-Unnamed 27 KLF6

Organism: Homo sapiens
Source: Enrichr library Rummagene transcription factors
Set type: gene sets mined from supplementary tables of open-access papers
Resource: https://rummagene.com/

Genes (14):
TP53 ATM BRCA2 KRAS FBXW7 CDKN2A ERBB2 GATA2 CTNNB1 BRCA1 STK11 CDH1 RB1 MED12

Study: PMC8639101
